Transcription factor: HESX1 (HESX homeobox 1)
Species: Homo sapiens
Database: ChEA3 tissue library, lymphatic
Content: genes co-expressed with the factor in samples of this tissue

Co-expressed genes (300):
RP11-168A11.4, PLAC8L1, ERH, RP11-530A18.1, FKBP3, RP11-529A4.7, PFDN6, RP13-685P2.7, SMIM30, RPS24, EIF5A, RP4-798A17.5, MAGEF1, NPAS1, PJVK, RP11-478C6.6, FZD2, RP11-56M3.1, NR1H3, TTC41P, AP3S1, CCHCR1, C1QBP, NPM3, OR7E140P,
PDCD5, FAM78B, ANAPC13, FAM156B, UBE2E1, RP11-420C9.1, ARV1, RPS7, VN1R85P, COLGALT1, IMPDH2, UBE2E2, PIERCE2, C19orf18, FAM53A, ARMCX2, MRPS25, RP1-228P16.1, SEC61B, RASSF4, IL18, PDAP1, RPL29, PPP1CC, TOMM6,
SPATA9, WDR75, CTSZ, SSB, ATP5MF, RPL24, AKR1A1, MT-ND3, DIRAS3, FAM50A, EIF3E, YKT6, DCSTAMP, SNRPA, DNAJC2, PABPN1, SNX3, RPL31P3, BTF3, MRPL23, NDUFB5, ANKRD13B, ELOVL3, CCR10, GADD45GIP1,
AC011515.2, NT5DC2, RAB13, ARL9, MTERF3, HLA-DPA3, CHMP4B, CBLN3, RPL8, RP11-514P8.6, ZNF511, RTRAF, MT-ATP8, HNRNPAB, HOXC5, MT-ATP6, BANF1, TAF9, NAPSB, QPCT, VGF, RP9P, ANAPC7, OR2B6, TNFSF13,
DLX1, PAIP1, RP11-583F2.6, IRX5, PRSS36, RING1, CNP, DNPH1, RP11-562I5.1, PRPF19, RP3-418A9.3, LOXL2, BEX3, DLL3, DEMA1, RPL36A, MRTO4, ARPC1A, BTG4, TOMM20, FANCL, PHF21B, ZKSCAN8P1, EIF2AK1, KHSRP,
HLA-DMA, MRPL40, SRMS, ZIC2, AC110615.1, U2AF2, MTND1P23, RBMXL2, PFN2, TXN2, GTF2IP23, FOXL1, NUP42, AMH, THOC7, UCN2, ARHGAP42, KPTN, TMEM203, ECM1, TMEM59L, TBCA, XTBD1, RPS17, RP11-798K23.5,
CBX3, ARSI, MRPL32, ZNF603P, RPL26, CABCOCO1, BLNK, FBLL1, SMIM45, DHX33, RPL35, SKP1P1, ZNF706, TSLIG3A, ZGLP1, RPL6, BNIP3P3, RPL12, IKBIP, ARF4, RP11-501C14.7, CCDC106, BAX, TWIST1, BOP1,
H2BW2, KHDRBS1, SENP3, EIF1AX, EXTL2, BMP1, MESP2, LY96, KIAA1755, COPS7A, RPL39, SPESP1, EPOP, TRNP1, NME1, SEMA4A, MTX2, AP1S2, BIK, EID1, SF3B6, ZNF300P1, AC009474.2, PRRT1, NPM1,
RP11-49C9.2, RPL39P18, ENTR1, DAZL, NETO2, EVA1B, F3, CSNK1E, NSUN5P2, NCBP2, RP11-435I10.3, HOXC8, BIRC7, TOMM5, GPX1, KCND1, PHF23, CMPK1, AP2S1, RPS18, DOHH, CLEC11A, AKT1, UQCRH, ELAVL1,
RAC1, CH507-9B2.9, SRSF9, RBM42, TRMT1, ICAM5, RRP9, AOX1, TRIR, CUL4B, ALX1, CCT4, FARSB, WNT5A, PHLDA2, ZNF354A, KMT5A, EIF3C, LYSET, SLC45A2, DCANP1, RP9, FAM120A, MYPOP, PAICS,
MARVELD1, ARGLU1, EIF3B, BNIP3P6, RPL14, ASCL4, RP11-927P21.8, DDX56, MEIS3P1, AJ239321.3, GTSF1L, PSMB4, GS1-304P7.1, PCDHGA12, MSTN, CCT6A, SHC1, RP4-635E18.9, BUD23, GTF3A, CH507-9B2.3, LSM7, NRCAM, VARS2, ZBED8,
CCDC137, UBE2J1, RP4-575N6.2, CDK4, EIF2S2, LRRC39, GGCT, SLBP, ZNF768, RPS23, LSM2, FKBP10, CSTA, RP11-79D8.2, DRAM2, NPC2, PRDX6, GDF9, EIF4EBP3, F8A1, HRAS, MRPL12, LSM5, NFKBIE, DUT
